microRNA: mmu-miR-6381
Species: Mus musculus
Database: DIANA-TarBase v9

Targets supported by HITS-CLIP (4):
- Asb1 (ankyrin repeat and SOCS box-containing 1)
- Nfe2l1 (nuclear factor, erythroid derived 2,-like 1)
- Ppil1 (peptidylprolyl isomerase (cyclophilin)-like 1)
- Zfp800 (zinc finger protein 800)
